Organism: Macaca mulatta
Source: Gene Ontology annotations
Aspect: biological process
Evidence codes: IBA biological aspect of ancestor; IEA electronic annotation

Genes annotated directly (1):
- AGER (advanced glycosylation end-product specific receptor): involved in, IEA; IBA

Genes annotated directly: involved in, IEA (9):
- AZU1 (azurocidin 1)
- TNF (tumor necrosis factor)
- IFNGR1 (interferon gamma receptor 1)
- C5AR1 (complement C5a receptor 1)
- CLU (clusterin)
- IFNG (interferon gamma)
- JAK2 (Janus kinase 2)
- APP (amyloid beta precursor protein)
- TREM2 (triggering receptor expressed on myeloid cells 2)

Further genes annotated to more specific terms (4):
- IL33 (interleukin 33)
- GRN (granulin precursor)
- CX3CR1 (C-X3-C motif chemokine receptor 1)
- TYROBP (transmembrane immune signaling adaptor TYROBP)

GO term: microglial cell activation
The change in morphology and behavior of a microglial cell resulting from exposure to a cytokine, chemokine, cellular ligand, or soluble factor.
Identifier: GO:0001774
Parent terms: is a leukocyte activation involved in inflammatory response; is a macrophage activation; is a glial cell activation
Child terms with annotated genes: microglial cell activation involved in immune response (5)
